# Rad6-Rad18 complex

Organism: Homo sapiens
Source: Enrichr library Jensen COMPARTMENTS
Set type: proteins located in a subcellular compartment
Resource: http://compartments.jensenlab.org/

Genes (26):
- ANXA1 (annexin A1)
- ATR (ATR checkpoint kinase)
- ATRX (ATRX chromatin remodeler)
- BRCA2 (BRCA2 DNA repair associated)
- HLTF (helicase like transcription factor)
- OGG1 (8-oxoguanine DNA glycosylase)
- POLH (DNA polymerase eta)
- POLL (DNA polymerase lambda)
- POLM (DNA polymerase mu)
- POLN (DNA polymerase nu)
- PSMA6 (proteasome 20S subunit alpha 6)
- RAD17 (RAD17 checkpoint clamp loader component)
- RAD18 (RAD18 E3 ubiquitin protein ligase)
- RAD52 (RAD52 DNA repair protein)
- REV1 (REV1 DNA directed polymerase)
- RFC2 (replication factor C subunit 2)
- RFC4 (replication factor C subunit 4)
- SGF29 (SAGA complex associated factor 29)
- SHPRH (SNF2 histone linker PHD RING helicase)
- SIVA1 (SIVA1 apoptosis inducing factor)
- UBD (ubiquitin like modifier D)
- UBE2A (ubiquitin conjugating enzyme E2 A)
- UBE2B (ubiquitin conjugating enzyme E2 B)
- UBE2I (ubiquitin conjugating enzyme E2 I)
- UBE2N (ubiquitin conjugating enzyme E2 N)
- UBE2V2 (ubiquitin conjugating enzyme E2 V2)
